Short foot
Homo sapiens, DisGeNET, all sources

UMLS: C0576226
Class: Finding

Score 0.1 to 0.3 (116):
RERE, BBS1, BGN, BMP2, BMPR1B, CAMK2G, CENPE, COL2A1, COL3A1, COL11A1, COMP, SLC26A2, FBN1, GPC4, FGD1, FGFR1, FGFR3, FGFR2, FMR1, GABRD, GJA1, GPC3, HTT, IGF1R, IHH,
INPPL1, SNHG14, KCNJ2, LIG4, LTBP3, MECP2, KMT2A, NDN, ROR2, MASP1, PTH1R, RAD21, SHOX, SIM1, SKI, SNRPN, SON, CDKL5, MAP3K7, TBCE, TRPS1, UBE2A, WNT7A, MKRN3, GDF5,
USP9X, KDM5C, SMC1A, TRRAP, CUL4B, PPM1D, KCNAB2, HERC2, SMC3, NOG, TRIP11, COG1, RECQL4, PIGL, GABBR2, ADAMTSL2, IFT140, HDAC4, HDAC6, HUWE1, CERT1, MKRN3-AS1, TUBB3, CHSY1, SPART,
MAPK8IP3, EXOC6B, PIGN, NPAP1, NIPBL, IFT172, DYNC2LI1, MAGEL2, NSUN2, BPNT2, DYNC2I1, SETD5, SLC35C1, NGLY1, MBD5, HDAC8, KLHL7, CCDC47, SHROOM4, WDR35, IFT80, WDR19, PRDM16, LMBR1, CCDC28B,
DYNC2H1, TBL1XR1, TTC21B, FBXO11, LAS1L, DYNC2I2, WDR81, B3GALT6, B3GLCT, PWAR1, CCBE1, CEP120, ASXL1, SNORD115-1, PWRN1, SNORD116-1
